positive regulation of male germ cell proliferation (GO:2000256)
Homo sapiens, miEAA, GO Annotations indirect mature

microRNAs (2):
hsa-miR-16-5p, hsa-miR-26b-5p
